Organism: Drosophila melanogaster
Source: Alliance of Genome Resources curated wild-type expression

Genes expressed here (14):
- Obp59a (Odorant-binding protein 59a): (adult stage, RNA in situ) PMID:27845621
- Ir40a (Ionotropic receptor 40a): (adult stage, RNA in situ) PMID:19135896
- Obp84a (Odorant-binding protein 84a): (adult stage, RNA in situ) PMID:27845621
- a5 (antennal protein 5): (adult stage, RNA in situ) PMID:7545907
- Ir93a (Ionotropic receptor 93a): (adult stage, RNA in situ) PMID:19135896
- Ir64a (Ionotropic receptor 64a): (adult stage, RNA in situ) PMID:19135896
- eys (eyes shut): (adult stage, immunohistochemistry) PMID:21220098; (adult stage, immunohistochemistry) PMID:21964331; 1 more
- Ir21a (Ionotropic receptor 21a): (adult stage, RNA in situ) PMID:19135896
- Or67d (Odorant receptor 67d): (adult stage, in situ reporter) PMID:20551440
- Ir25a (Ionotropic receptor 25a): (adult stage, RNA in situ) PMID:19135896; (adult stage, immunohistochemistry) PMID:21220098
- Ir84a (Ionotropic receptor 84a): (adult stage, in situ reporter) PMID:21220098
- a10 (antennal protein 10): (adult stage, RNA in situ) PMID:8206941; (adult stage, RNA in situ) PMID:7545907
- Obp19d (Odorant-binding protein 19d): (adult stage, RNA in situ) PMID:7545907
- Ir8a (Ionotropic receptor 8a): (adult stage, in situ reporter) PMID:21220098; (adult stage, immunohistochemistry) PMID:21220098; 1 more

Further genes annotated to more specific terms (11):
- Ir75c (Ionotropic receptor 75c)
- Ir75d (Ionotropic receptor 75d)
- Or35a (Odorant receptor 35a)
- Ir76a (Ionotropic receptor 76a)
- Amt (Ammonium transporter)
- Ir75b (Ionotropic receptor 75b)
- Ir31a (Ionotropic receptor 31a)
- Ir76b (Ionotropic receptor 76b)
- Ir75a (Ionotropic receptor 75a)
- Ir92a (Ionotropic receptor 92a)
- Orco (Odorant receptor co-receptor)

Structure: coeloconic sensillum of antennal segment 3
Olfactory coeloconic sensillum that is part of antennal segment 3 (Shanbhag et al., 1999). It has a double cuticular wall surrounding a central lumen that houses olfactory receptor neuron dendrites (Shanbhag et al., 1999). Its base is smooth, but distally it its is composed of cuticular fingers, between which run longitudinal grooves (Shanbhag et al., 1999). In the distal part of the sensillum, the central lumen is connected to the longitudinal grooves by radial spoke channels (Shanbhag et al., 1999).
Identifier: FBbt:00004177
Synonyms: sensillum coeloconicum of antennal segment 3
Parent terms: is a antennal segment 3 sense organ; is a olfactory sensory organ; is a eo-type sensillum; is a adult antennal sensillum
Child terms with annotated genes: antennal coeloconic sensillum C3 (7); antennal coeloconic sensillum ac1 (7); antennal coeloconic sensillum ac3 (9)
